Gene class: Single cell expression cluster 16: Prostatic glandular cells - Androgen response & seminal fluid
Species: Homo sapiens
Database: Human Protein Atlas

Genes (90):
NPY, SCARB2, PCCA, FAM135A, KLHL20, POTEG, ZNF827, DMXL1, TGM4, SORD, RFPL2, TTC6, ZNF813, CUX2, SLC22A23, FOXA1, CPNE4, AUH, PRKG2, CRISPLD1, KLK2, CYB561, PRKD1, OR51E1, RLN1,
MSMB, MESP1, ZNF532, IVD, DHRS7, ACADL, NUDT12, RFPL1, ELK4, TXNRD2, DBT, PI15, PRIM2, TRPM8, PLPP5, CHRM1, CFAP69, AR, PDE11A, SLC45A3, ACP3, SLC22A3, ERLIN2, KLK3, OR51D1,
TBL1Y, RDH11, NKX3-1, ARHGEF38, PMEPA1, MPPED2, ZKSCAN1, CWH43, KLK4, POTEI, SEMG1, NIPAL3, SLC30A4, SP8, OR51E2, CAB39L, TMEM87B, SETD7, BMPR1B, GALNT7, POTEH, FOLH1, RPS6KC1, GRHL2, MIPOL1,
SMIM28, CHRNA2, NEFH, TMPRSS2, SLC39A6, POTEJ, CPLX3, PLPP1, STEAP2, CREB3L4, POTEM, ZNF761, ARHGEF37, ZNF613, STEAP1
